Signature: Breast_Creighton08_1024genes
Species: Homo sapiens
Database: GeneSigDB
Description: Supplementary Table 1c. Gene list of expression in group 3: HER2-18 (from tables 2 and figure 2B)
Tissue: Breast
Study organism: Human
Platform: affy_U133Plus2
Source paper: PMID 18794137, SuppTable1c1

Genes (731):
ABCC3, ABHD17C, AC008268.3, AC069213.1, AC069257.9, AC087269.1, AC093799.1, ACAA1, ACACA, ACAD8, ACADM, ACBD3, ACER3, ACOX1, ACSL3, ACVR1C, ACVR2A, ADD3, ADGRF1, ADGRL2, ADRB1, AGAP1, AGFG2, AGTR1, AHR,
AIFM2, AK1, AK3, AKAP12, AL121833.1, AL928654.7, ALAS1, AMIGO1, AMPD3, ANKMY2, ANKS6, AOC1, AP001372.2, APOL6, APOO, APPL2, ARFGAP3, ARFGEF2, ARFGEF3, ARHGAP26, ARHGAP27, ARHGAP44, ARHGAP5, ARPC5L, ASAH1,
ASIC1, ASPH, ATG16L1, ATG4A, ATP10B, ATP1B1, ATP2C2, ATP6V0B, ATP7B, ATP8B1, ATP8B4, ATPAF1, AUTS2, B3GNT3, B3GNT7, B4GALT4, B4GALT6, BAALC, BACE2, BBS4, BCAS1, BCAT1, BDH1, BDKRB2, BDNF,
BEND7, BICDL2, BID, BIN1, BMAL2, BPIFA1, BPIFB1, BRPF3, BTG1, BTG3, C1GALT1, C1orf116, C1QTNF3, C2orf72, C3, C3orf70, C4BPA, CALML4, CAPN2, CAPN5, CAPS, CASP7, CAST, CAT, CCDC160,
CCDC186, CCDC68, CCN2, CCN3, CD164, CD46, CD55, CD63, CDADC1, CDC14B, CDC42EP3, CDH26, CDS1, CEACAM1, CEACAM5, CEACAM6, CEBPB, CENPV, CFAP44, CFB, CGN, CHN2, CHUK, CIB1, CIBAR1P1,
CITED2, CLDN12, CLGN, CLIC5, CLINT1, CLMN, CLOCK, CMPK1, CNDP2, CNOT11, COG6, COL2A1, COPZ2, CORO2A, COX15, COX19, CP, CPD, CPEB4, CREB3L2, CRIM1, CRISP2, CRISP3, CRYBG3, CRYM,
CSRNP1, CTC-210G5.1, CTNNAL1, CTSL, CTSLP8, CTSS, CTSV, CTTNBP2, CXADR, CXCL17, CXCL8, CYB5A, CYP1B1, CYP2C18, CYP3A5, CYSRT1, DAP, DAZAP2, DBI, DCBLD1, DESI2, DGLUCY, DHCR24, DMXL2, DNAAF11,
DOCK11, DOCK9, DPY19L2, DRAM1, DRAM2, DSCR8, DTWD1, DTX4, DUSP4, DUSP6, DYRK2, EAF2, ECHS1, EEF2KMT, EEPD1, EFNA5, EHF, EIF2AK3, EIF4EBP2, ELF5, ELL2, ELMO1, EML4, ENC1, ENSA,
ENTPD3, ENTPD4, EOGT, EPAS1, EPB41L4B, EPS8L2, ERCC1, ERCC3, ERLEC1, ERLIN1, ERMP1, ETAA1, ETFDH, ETNK1, ETV6, EVI5, EYA2, F5, FAM107B, FAM110C, FAM114A1, FAM13A, FAM171A1, FAM199X, FAM217B,
FAM3C, FBN2, FBXO32, FBXO6, FBXW2, FCGBP, FDFT1, FER1L4, FGB, FGD6, FRMD4B, FRY, FTH1, FUCA1, FUT3, FUT5, FUT6, FZD5, FZD8, GABBR2, GALE, GALNT1, GALNT12, GALNT3, GALNT5,
GALNT6, GALNT7, GAREM1, GBP3, GCC2, GDE1, GDF15, GFPT1, GK, GK5, GLT8D1, GMDS, GNA14, GNAS, GNB5, GNE, GNL3, GNS, GOLGB1, GOLM1, GOLPH3, GOLPH3L, GOLT1B, GPAT3, GPC4,
GPCPD1, GPR107, GPR143, GRAMD2B, GRAMD4, GSAP, GSTA1, GXYLT1, GYG2, H2AC19, H2BC10, H2BC4, HEBP2, HEY1, HIC2, HMGCR, HMGCS2, HOXB2, HPS3, HS3ST1, HSBP1, IDH1, IDH2, IDI1, IFNGR1,
IFNGR2, IFNLR1, IFT172, IFT20, IGF2BP2, IGFBP3, IKZF2, IL13RA1, IL1R1, IL20RA, ILDR1, INAVA, INPP1, INPP5A, INSIG1, ITM2C, KAT2B, KCNE4, KCNG3, KCNS3, KDELR2, KDM7A, KIAA0232, KIAA1671, KLHDC7A,
KLHL2, KLHL7, KRT20, KRT23, KRTCAP2, LBR, LCN2, LCOR, LEPROTL1, LGR4, LIF, LIMCH1, LIMD1, LIMK2, LINC02875, LIPA, LMBRD1, LMTK2, LONRF3, LOX, LPIN1, LPIN2, LRATD1, LRIG3, LRP11,
LRPAP1, LRRC31, LRRC8B, LRRK1, LY75, LYN, LYSMD4, LYZ, MACO1, MACROH2A1, MAL2, MALL, MALT1, MANSC1, MAP1LC3B, MAP1LC3B2, MAPK10, MARCHF3, MEAF6, MED23, MED8, MEIS1, MFSD1, MFSD11, MFSD6,
MGAT5, MIA3, MIGA1, MIOS, MIR570, MISP, MOSPD1, MPC1, MSMO1, MTHFR, MTMR12, MTUS1, MUC1, MUC13, MUC20, MUC4, MUC5AC, MXRA7, MYCN, MYO5B, MYO7A, NAMPT, NAMPTP1, NANOS1, NANS,
NARF, NBL1, NCALD, NCEH1, NECAP1, NEK6, NFU1, NIBAN1, NIPA1, NKX3-1, NME7, NOL4L, NPC1, NR2C1, NR2F1, NR2F6, NR4A2, NRBF2, NSF, NSUN7, NT5C1B-RDH14, NTN4, OAT, OAZ3, OCIAD2,
OLFM4, OR7E12P, OR7E5P, ORMDL1, OSBPL10, OSBPL2, OTUB2, PABIR1, PAG1, PAK1, PAK6, PAX9, PCDH8, PCGF5, PCSK6, PCTP, PDE4D, PDE5A, PDE9A, PDIA6, PDLIM5, PDPK1, PDXDC1, PELI2, PFKFB2,
PGCKA1, PGM1, PGPEP1, PGRMC1, PHF20L1, PHTF2, PIAS2, PIGA, PIK3AP1, PIK3R3, PIP5K1B, PITPNA, PITPNM3, PITX1, PLD1, PLEKHA7, PLEKHH2, PLEKHS1, PLIN5, PLPP5, POPDC3, POR, PPARA, PPARG, PPFIBP2,
PPL, PPP1R3D, PPP2R2A, PRKAB1, PRKACB, PRKCA, PRKCH, PRPF18, PRPSAP1, PRR15, PRRT3, PSG4, PSG6, PSPC1, PTGFRN, PTK6, PTPN13, PTPN3, PTPRE, PTPRH, PTPRJ, PTPRN2, PTPRZ1, QSOX1, RAB1A,
RAB22A, RAB26, RAB27A, RAB40B, RAB4B, RAB6B, RAPH1, RASGEF1B, RBKS, RBPMS2, RCAN1, RDH10, RFFL, RFK, RGL1, RGP1, RGPD6, RGPD8, RGS17, RIMKLA, RIN2, RIOX2, RMC1, RMDN3, RNF144A,
RNF145, RORA, RP11-285F7.2, RP11-294O2.2, RP11-357H14.12, RP11-378J18.3, RP11-420G6.4, RP11-428C6.1, RP11-452D2.1, RP11-466H18.2, RP11-486A14.1, RP11-587D21.4, RP11-65F13.2, RP11-9E13.2, RP3-412A9.11, RPS6KA1, RRBP1, RTP4, RTTN, RUNDC1, S100A6, S100A9, S100P, SACK1A, SAR1A,
SAR1B, SASH1, SAT1, SBF2, SCGB2A1, SCNN1A, SCOC, SCPEP1, SCYL3, SDCBP2, SEC11C, SEC24A, SEC62, SEC63, SECTM1, SELENBP1, SEPTIN6, SERPINB1, SGMS1, SGMS2, SGPP2, SH2D4A, SH3BGRL2, SH3PXD2A, SH3RF1,
SIK2, SIRAL1, SIX2, SLC11A2, SLC12A2, SLC16A14, SLC16A3, SLC16A9, SLC25A16, SLC25A20, SLC25A27, SLC27A2, SLC2A12, SLC2A13, SLC31A1, SLC35A2, SLC35D2, SLC37A1, SLC44A1, SLC44A3, SLC44A5, SLC49A4, SLC4A11, SLC60A1, SLC67A2,
SLCO2A1, SLCO4A1, SLK, SLPI, SMAD2, SMAP2, SMCO4, SMIM5, SNCAIP, SNTB1, SNX11, SNX18, SNX7, SOAT1, SOS1, SPAG1, SPAG4, SPATA20, SPIRE2, SPRY1, SQLE, SRD5A3, ST14, ST3GAL1, ST6GALNAC1,
STAM2, STARD4, STEAP1, STEAP2, STEAP4, STIM2, STK17B, STK24, STK39, STS, STT3B, SUSD1, SYNJ2, SYNRG, SYT17, TACC2, TAFA5, TANK, TAX1BP1, TBC1D2, TBC1D8, TBC1D9B, TC2N, TCEA3, TCN1,
TGFBRAP1, TGOLN2, TJP2, TM9SF3, TMBIM6, TMC5, TMCC1, TMED5, TMED7, TMEM123, TMEM163, TMEM165, TMEM245, TMEM263, TMEM41A, TMEM44, TMEM45B, TMEM59, TMF1, TMPRSS2, TMTC1, TMTC2, TNFAIP2, TNFRSF19, TNFSF15,
TOM1, TOR1B, TOX3, TPCN1, TPRG1L, TPST1, TRAF4, TRAK1, TRAM1, TREX1, TRIM31, TRIP4, TRNP1, TSC22D1, TSHZ1, TSPAN1, TSPAN3, TSPAN5, TTC13, TTLL4, TTLL7, TVP23B, TVP23C, U4, UAP1,
UBE2W, UBR3, UGP2, UQCR10, UQCRQ, USP6NL, UXS1, VIPR1, VOPP1, VPS13C, VPS54, WDFY1, WDR45B, WDR7, WDR72, WFDC2, WIPI1, WSB2, XPNPEP1, YIPF1, YIPF5, YPEL5, ZFAND2A, ZHX1, ZMPSTE24,
ZMYND8, ZNF320, ZNF503, ZNF652, ZNF710, ZNF875
